Organism: Homo sapiens
Source: TransmiR v3, ChIP-seq

Level 1: binding at a predicted promoter (99):
hsa-mir-101-2, hsa-mir-10396a, hsa-mir-1193, hsa-mir-1197, hsa-mir-12121, hsa-mir-12136, hsa-mir-1224, hsa-mir-1229, hsa-mir-1243, hsa-mir-1258, hsa-mir-1284, hsa-mir-1301, hsa-mir-1302-10, hsa-mir-1302-3, hsa-mir-1304, hsa-mir-140, hsa-mir-146a, hsa-mir-1538, hsa-mir-15a, hsa-mir-16-1, hsa-mir-2467, hsa-mir-28, hsa-mir-299, hsa-mir-3133, hsa-mir-3138,
hsa-mir-3142, hsa-mir-3145, hsa-mir-3148, hsa-mir-3150b, hsa-mir-3188, hsa-mir-3193, hsa-mir-323a, hsa-mir-329-1, hsa-mir-329-2, hsa-mir-3613, hsa-mir-3648-2, hsa-mir-3680-2, hsa-mir-379, hsa-mir-380, hsa-mir-3921, hsa-mir-411, hsa-mir-4260, hsa-mir-4440, hsa-mir-4441, hsa-mir-4451, hsa-mir-455, hsa-mir-4648, hsa-mir-4664, hsa-mir-4678, hsa-mir-4692,
hsa-mir-4696, hsa-mir-4701, hsa-mir-4726, hsa-mir-4728, hsa-mir-4729, hsa-mir-4734, hsa-mir-4762, hsa-mir-4764, hsa-mir-4785, hsa-mir-4789, hsa-mir-4790, hsa-mir-4793, hsa-mir-4796, hsa-mir-4802, hsa-mir-494, hsa-mir-495, hsa-mir-5093, hsa-mir-5187, hsa-mir-543, hsa-mir-568, hsa-mir-5696, hsa-mir-5702, hsa-mir-582, hsa-mir-603, hsa-mir-604,
hsa-mir-606, hsa-mir-6072, hsa-mir-6073, hsa-mir-6076, hsa-mir-608, hsa-mir-617, hsa-mir-618, hsa-mir-626, hsa-mir-6499, hsa-mir-6728, hsa-mir-6773, hsa-mir-6775, hsa-mir-6787, hsa-mir-6842, hsa-mir-6859-2, hsa-mir-6883, hsa-mir-7-3, hsa-mir-758, hsa-mir-7704, hsa-mir-7845, hsa-mir-8082, hsa-mir-885, hsa-mir-938, hsa-mir-9986

Level 2: binding at a promoter supported by high-throughput data (69):
hsa-mir-192, hsa-mir-4723, hsa-mir-933, hsa-mir-647, hsa-mir-5089, hsa-mir-761, hsa-mir-103a-1, hsa-mir-877, hsa-mir-3150a, hsa-mir-6803, hsa-mir-1303, hsa-mir-4434, hsa-mir-4646, hsa-mir-4727, hsa-mir-5000, hsa-mir-6802, hsa-mir-4485, hsa-mir-4448, hsa-mir-586, hsa-mir-3651, hsa-mir-30d, hsa-mir-6859-3, hsa-mir-1914, hsa-mir-1287, hsa-mir-5591,
hsa-mir-3140, hsa-mir-30b, hsa-mir-6862-2, hsa-mir-5094, hsa-mir-194-2, hsa-mir-762, hsa-mir-3128, hsa-mir-1278, hsa-mir-4506, hsa-mir-3646, hsa-mir-5091, hsa-mir-30e, hsa-mir-6866, hsa-mir-558, hsa-mir-499a, hsa-mir-103a-2, hsa-mir-1825, hsa-mir-21, hsa-mir-4438, hsa-mir-6516, hsa-mir-4721, hsa-mir-4453, hsa-mir-5009, hsa-mir-1236, hsa-mir-320a,
hsa-mir-1539, hsa-mir-5001, hsa-mir-4786, hsa-mir-6759, hsa-mir-3680-1, hsa-mir-6816, hsa-mir-6772, hsa-mir-33a, hsa-mir-6748, hsa-mir-30c-1, hsa-mir-6843, hsa-mir-3115, hsa-mir-6804, hsa-mir-4651, hsa-mir-375, hsa-mir-591, hsa-mir-7111, hsa-mir-6827, hsa-mir-6125

Transcription factor: HNF1A (HNF1 homeobox A)
